intestinal D-glucose absorption
Mus musculus, Gene Ontology annotations

Uptake of D-glucose into the blood by absorption from the small intestine.

Identifier: GO:0001951
Parent terms: is a intestinal hexose absorption
Aspect: biological process
Evidence codes: IGI genetic interaction; IMP mutant phenotype

Genes annotated directly (4):
- Ezr (ezrin): involved in, IGI with Pls1, Vil1 (occurs in enterocyte) PMID:22114352
- Pls1 (plastin 1 (I-isoform)): involved in, IGI with Ezr, Vil1 (occurs in enterocyte) PMID:22114352
- Slc5a1 (solute carrier family 5 (sodium/glucose cotransporter), member 1): involved in, IMP PMID:22124465
- Vil1 (villin 1): involved in, IGI with Ezr, Pls1 (occurs in enterocyte) PMID:22114352
